Organism: Homo sapiens
Source: Probes & Drugs

Targets (4):
- JAK1 (Janus kinase 1): biochemical pActivity 5.96
- JAK2 (Janus kinase 2): biochemical pActivity 5.89
- JAK3 (Janus kinase 3): covalent; biochemical pActivity 7.26
- TYK2 (tyrosine kinase 2): biochemical pActivity 5.54

Compound: PD169566
